Organism: Homo sapiens
Source: Human Phenotype Ontology gene annotations

Genes with this phenotype in their diseases (1):
- TNXB (tenascin XB): Ehlers-Danlos syndrome due to tenascin-X deficiency (OMIM:606408)

Phenotype: Quadricuspid aortic valve
The presence of an aortic valve with four instead of the normal three cusps (flaps).
Identifier: HP:0031655
Parent terms: is a Abnormal aortic valve cusp morphology
